Organism: Homo sapiens
Source: miEAA, miRBase Seed family mature

microRNAs (1):
hsa-miR-3124-5p

microRNA set: UCGCGGG
